Organism: Homo sapiens
Source: Alliance of Genome Resources disease annotations
Further genes annotated only to more specific terms: 3996
Evidence codes: IAGP association of genotype and phenotype; IDA direct assay; IEA electronic annotation; IEP expression pattern; IMP mutant phenotype

Associated genes (260):
- GFAP: marker via orthology, IEA based on Gfap (Rno)
- EIF2S1 (eukaryotic translation initiation factor 2 subunit alpha): implicated via orthology, IEA based on Eif2s1 (Rno)
- IL4: marker via orthology, IEA based on Il4 (Rno)
- PDE4D: marker via orthology, IEA based on Pde4d (Rno)
- GDNF (glial cell derived neurotrophic factor): marker via orthology, IEA based on Gdnf (Rno)
- SNW1: marker via orthology, IEA based on Snw1 (Rno)
- ELK1: implicated via orthology, IEA based on Elk1 (Rno)
- ARNT: marker via orthology, IEA based on Arnt (Rno)
- CXCL1 (C-X-C motif chemokine ligand 1): marker via orthology, IEA based on Cxcl1 (Rno)
- IL3: marker, IEP PMID:20717122 | implicated via orthology, IEA based on Il3 (Rno)
- REG3G: marker via orthology, IEA based on Reg3b (Rno)
- AIFM1: marker via orthology, IEA based on Aifm1 (Rno)
- HP: marker via orthology, IEA based on Hp (Rno)
- HPR: marker via orthology, IEA based on Hp (Rno)
- BAD: marker via orthology, IEA based on Bad (Rno)
- MDM2: marker via orthology, IEA based on Mdm2 (Rno)
- ADRA1A: marker via orthology, IEA based on Adra1a (Rno)
- PTGS1: marker via orthology, IEA based on Ptgs1 (Rno) | marker, IEP PMID:12005397
- DUSP5: marker via orthology, IEA based on Dusp5 (Rno)
- NPY: marker via orthology, IEA based on Npy (Rno)
- HIF3A: marker via orthology, IEA based on Hif3a (Rno)
- CCL20 (C-C motif chemokine ligand 20): marker via orthology, IEA based on Ccl20 (Rno)
- AGER: marker via orthology, IEA based on Ager (Rno)
- IL10: marker, IEP PMID:23075771 | implicated via orthology, IEA based on Il10 (Rno)
- C1QA: marker via orthology, IEA based on C1qa (Rno)
- P2RY1: marker via orthology, IEA based on P2ry1 (Rno)
- IL5 (interleukin 5): marker via orthology, IEA based on Il5 (Rno)
- HMOX1: implicated via orthology, IEA based on Hmox1 (Rno)
- AGT: marker via orthology, IEA based on Agt (Rno)
- NGFR: implicated via orthology, IEA based on Ngfr (Rno)
- FAS: marker via orthology, IEA based on Fas (Rno)
- SSTR3: marker via orthology, IEA based on Sstr3 (Rno)
- PCK1: marker via orthology, IEA based on Pck1 (Rno)
- MT1L: marker via orthology, IEA based on Mt2 (Rno)
- S100B: marker, IEP PMID:20847541; IEP PMID:21976236
- BECN1: marker via orthology, IEA based on Becn1 (Rno)
- NT5E: marker via orthology, IEA based on Nt5e (Rno)
- KCNJ10: marker via orthology, IEA based on Kcnj10 (Rno)
- REG3A: marker via orthology, IEA based on Reg3b (Rno)
- AVPR1A: marker via orthology, IEA based on Avpr1a (Rno)
- DAB2: marker via orthology, IEA based on Dab2 (Rno)
- TLR2 (toll like receptor 2): marker via orthology, IEA based on Tlr2 (Rno)
- SSTR4: marker via orthology, IEA based on Sstr4 (Rno)
- STIM2: implicated via orthology, IEA based on stim2b (Dre)
- AIF1 (allograft inflammatory factor 1): marker via orthology, IEA based on Aif1 (Rno)
- CXCL3: marker via orthology, IEA based on Cxcl1 (Rno)
- MT1F: marker via orthology, IEA based on Mt2 (Rno)
- SSTR2: marker via orthology, IEA based on Sstr2 (Rno)
- PHB2: marker via orthology, IEA based on Phb2 (Rno)
- ANK3: marker via orthology, IEA based on Ank3 (Rno)
- C3: marker via orthology, IEA based on C3 (Rno)
- ATG12: marker via orthology, IEA based on Atg12 (Rno)
- HSPB1: marker via orthology, IEA based on Hspb1 (Rno)
- NOS3: marker via orthology, IEA based on Nos3 (Rno)
- EPO: marker via orthology, IEA based on Epo (Rno) | implicated, IDA PMID:21116766; IDA PMID:23063952; IDA PMID:24344874
- VEGFB: marker via orthology, IEA based on Vegfb (Rno)
- PRF1: marker, IEP PMID:20537642
- PPARA: implicated via orthology, IEA based on Ppara (Rno)
- MT1A: marker via orthology, IEA based on Mt2 (Rno)
- CASK: marker via orthology, IEA based on Cask (Rno)
- CXCL2: marker via orthology, IEA based on Cxcl1 (Rno), Cxcl2 (Rno)
- CARD16: marker via orthology, IEA based on Casp1 (Rno)
- MAP2K6: implicated via orthology, IEA based on Map2k6 (Rno)
- CYP1A1: marker via orthology, IEA based on Cyp1a1 (Rno)
- GJB6: marker via orthology, IEA based on Gjb6 (Rno)
- MAP1LC3A: marker via orthology, IEA based on Map1lc3a (Rno)
- SLC18A3: marker via orthology, IEA based on Slc18a3 (Rno)
- PMS2: implicated, IAGP PMID:10763829
- STRN: marker via orthology, IEA based on Strn (Rno)
- CRP: marker, IEP PMID:24456846
- ROBO3: marker via orthology, IEA based on Robo3 (Rno)
- SLIT3: marker via orthology, IEA based on Slit3 (Rno)
- PDGFRA: marker via orthology, IEA based on Pdgfra (Rno)
- CSNK1A1: implicated via orthology, IEA based on HRR25 (Sce)
- DRD2: implicated via orthology, IEA based on Drd2 (Rno)
- KDR: implicated via orthology, IEA based on Kdr (Rno)
- EPHA4 (EPH receptor A4): marker, IEP PMID:22318127
- HIF1A: marker via orthology, IEA based on Hif1a (Rno)
- CSF2: implicated via orthology, IEA based on Csf2 (Rno)
- IL1A: marker via orthology, IEA based on Il1a (Rno)
- ROBO2: marker via orthology, IEA based on Robo2 (Rno)
- CNP (2',3'-cyclic nucleotide 3' phosphodiesterase): marker via orthology, IEA based on Cnp (Rno)
- CSNK1A1L: implicated via orthology, IEA based on HRR25 (Sce)
- BNIP3: marker via orthology, IEA based on Bnip3 (Rno)
- BMP6: marker via orthology, IEA based on Bmp6 (Rno)
- MT2A: marker via orthology, IEA based on Mt2 (Rno)
- ICAM1: marker via orthology, IEA based on Icam1 (Rno)
- MGMT: implicated, IAGP PMID:19274096
- TRPM2: marker via orthology, IEA based on Trpm2 (Rno)
- PTGS2: implicated via orthology, IEA based on Ptgs2 (Rno)
- APOE: implicated, IAGP PMID:9214529
- VIM: marker via orthology, IEA based on Vim (Rno)
- TNF (tumor necrosis factor): implicated via orthology, IEA based on Tnf (Rno)
- STAT3: implicated via orthology, IEA based on Stat3 (Rno)
- CDKN1A: marker via orthology, IEA based on Cdkn1a (Rno)
- BAX (BCL2 associated X, apoptosis regulator): marker via orthology, IEA based on Bax (Rno)
- EP300: marker via orthology, IEA based on Ep300 (Rno)
- IL16: marker via orthology, IEA based on Il16 (Rno)
- PIAS1: marker via orthology, IEA based on Pias1 (Rno)
- ADCYAP1: implicated via orthology, IEA based on Adcyap1 (Rno)
- FADD: marker via orthology, IEA based on Fadd (Rno)
- GSK3B: marker via orthology, IEA based on Gsk3b (Rno)
- MYCBP2: implicated via orthology, IEA based on hiw (Dme)
- RANBP2: implicated, IAGP PMID:19118815; IAGP
- EPAS1: implicated via orthology, IEA based on Epas1 (Rno)
- CSPG4: marker via orthology, IEA based on Cspg4 (Rno)
- RHOA: marker via orthology, IEA based on Rhoa (Rno)
- INHBB: marker via orthology, IEA based on Inhbb (Rno)
- ANP32CP: marker via orthology, IEA based on Anp32a (Rno)
- HK2: marker via orthology, IEA based on Hk2 (Rno)
- CCL2: implicated via orthology, IEA based on Ccl2 (Rno)
- TARDBP: marker, IEP PMID:20720505; IEP PMID:22101322
- CYP4F8: marker via orthology, IEA based on Cyp4f1 (Rno)
- MAP2K4: implicated via orthology, IEA based on Map2k4 (Rno)
- IL18: implicated via orthology, IEA based on Il18 (Rno)
- APOD: marker via orthology, IEA based on Apod (Rno)
- ANP32A: marker via orthology, IEA based on Anp32a (Rno)
- APBB1: marker via orthology, IEA based on Apbb1 (Rno)
- ROBO1: marker via orthology, IEA based on Robo1 (Rno)
- DNMT1 (DNA methyltransferase 1): marker via orthology, IEA based on Dnmt1 (Rno)
- CD163 (CD163 molecule): marker, IEP PMID:23149357
- MT1H (metallothionein 1H): marker via orthology, IEA based on Mt2 (Rno)
- MIR153-2: marker via orthology, IEA based on Mir153 (Rno)
- PPP2R2B (protein phosphatase 2 regulatory subunit Bbeta): implicated, IMP PMID:21471219
- SELE: marker via orthology, IEA based on Sele (Rno)
- HCN1: marker via orthology, IEA based on Hcn1 (Rno)
- IL6 (interleukin 6): marker via orthology, IEA based on Il6 (Rno)
- DUT: marker, IEP PMID:16325515
- BMPR2: marker via orthology, IEA based on Bmpr2 (Rno)
- APP: marker, IEP PMID:16300758
- AMBP: marker, IEP PMID:14592616
- SKP2: marker via orthology, IEA based on Skp2 (Rno)
- PPP3CA: marker via orthology, IEA based on Ppp3ca (Rno)
- TF: marker via orthology, IEA based on Tf (Rno)
- PTEN: implicated via orthology, IEA based on Pten (Mmu)
- TLR4: marker via orthology, IEA based on Tlr4 (Rno)
- BDNF: marker via orthology, IEA based on Bdnf (Rno) | marker, IEP PMID:20544832
- BIRC5: marker via orthology, IEA based on Birc5 (Rno)
- REN: marker via orthology, IEA based on Ren (Rno)
- LPL: marker via orthology, IEA based on Lpl (Rno)
- CASP1: marker via orthology, IEA based on Casp1 (Rno)
- APAF1: marker via orthology, IEA based on Apaf1 (Rno)
- ACE: marker via orthology, IEA based on Ace (Rno)
- NGB: marker via orthology, IEA based on Ngb (Rno)
- ENO2: marker, IEP PMID:20847541
- PTPRZ1: marker via orthology, IEA based on Ptprz1 (Rno)
- PGR: marker via orthology, IEA based on Pgr (Rno)
- HSPA5 (heat shock protein family A (Hsp70) member 5): marker via orthology, IEA based on Hspa5 (Rno)
- ACAN: marker via orthology, IEA based on Acan (Rno)
- PTGER3: marker via orthology, IEA based on Ptger3 (Rno)
- MT-CO2: marker via orthology, IEA based on Mt-co2 (Rno)
- RPS27A: marker via orthology, IEA based on Rps27a (Rno)
- ADAM17: marker via orthology, IEA based on Adam17 (Rno)
- MYOC: marker via orthology, IEA based on Myoc (Rno)
- PDGFRB: marker via orthology, IEA based on Pdgfrb (Rno)
- BCL2: implicated via orthology, IEA based on Bcl2 (Rno)
- NEFL: marker, IEP PMID:30677080
- XDH: marker via orthology, IEA based on Xdh (Rno)
- RCHY1: marker via orthology, IEA based on Rchy1 (Rno)
- MIF: marker via orthology, IEA based on Mif (Rno)
- DPYSL2: marker via orthology, IEA based on Dpysl2 (Rno)
- CYP11A1: marker via orthology, IEA based on Cyp11a1 (Rno)
- CD40LG: marker via orthology, IEA based on Cd40lg (Rno)
- CASP3: marker via orthology, IEA based on Casp3 (Rno)
- VEGFA: marker via orthology, IEA based on Vegfa (Rno)
- CYP4F11 (cytochrome P450 family 4 subfamily F member 11): marker via orthology, IEA based on Cyp4f1 (Rno)
- CAST: marker via orthology, IEA based on Cast (Rno)
- CCR5: marker via orthology, IEA based on Ccr5 (Rno)
- ITGAM: marker via orthology, IEA based on Itgam (Rno)
- MAG: implicated via orthology, IEA based on Mag (Rno)
- NQO1: marker via orthology, IEA based on Nqo1 (Rno)
- MT1X: marker via orthology, IEA based on Mt2 (Rno)
- MT1B: marker via orthology, IEA based on Mt2 (Rno)
- IGF2: marker via orthology, IEA based on Igf2 (Rno)
- IGF1: implicated, IDA PMID:9344566
- RELA: marker via orthology, IEA based on Rela (Rno)
- MAP3K7: implicated via orthology, IEA based on Map3k7 (Rno)
- NPPB: marker, IEP PMID:23837838
- EPOR: marker via orthology, IEA based on Epor (Rno)
- IRF1: marker via orthology, IEA based on Irf1 (Rno)
- JAK2: implicated via orthology, IEA based on Jak2 (Rno)
- AQP4: marker via orthology, IEA based on Aqp4 (Rno)
- TIMP2: marker via orthology, IEA based on Timp2 (Rno)
- CSF3: implicated, IDA PMID:24239694
- UBA52: marker via orthology, IEA based on Uba52 (Rno)
- VCAM1: marker via orthology, IEA based on Vcam1 (Rno)
- CDKN1B: marker via orthology, IEA based on Cdkn1b (Rno)
- AKT1: marker, IEP PMID:16234845 | marker via orthology, IEA based on Akt1 (Rno)
- SIRT1: marker via orthology, IEA based on Sirt1 (Rno)
- TIMP1: marker via orthology, IEA based on Timp1 (Rno)
- ACTR2: marker via orthology, IEA based on Actr2 (Rno)
- MT1E: marker via orthology, IEA based on Mt2 (Rno)
- G6PD: marker via orthology, IEA based on G6pd (Rno)
- THBD: marker, IEP PMID:17895610
- BYSL (bystin like): marker via orthology, IEA based on Bysl (Rno)
- PHB1: marker via orthology, IEA based on Phb1 (Rno)
- SERPINF1: implicated, IMP PMID:20142768 | marker via orthology, IEA based on Serpinf1 (Rno)
- PAWR: marker via orthology, IEA based on Pawr (Rno)
- SLIT1: marker via orthology, IEA based on Slit1 (Rno)
- CUL5: marker via orthology, IEA based on Cul5 (Rno)
- PDGFA: marker via orthology, IEA based on Pdgfa (Rno)
- CYP4F12: marker via orthology, IEA based on Cyp4f1 (Rno)
- SPARC: marker via orthology, IEA based on Sparc (Rno)
- GPX1 (glutathione peroxidase 1): marker via orthology, IEA based on Gpx1 (Rno)
- MAP1B: marker via orthology, IEA based on Map1b (Rno)
- MAP2: implicated via orthology, IEA based on Map2 (Rno)
- F2: implicated, IDA PMID:21355766
- GJA1: marker via orthology, IEA based on Gja1 (Rno)
- PECAM1: implicated via orthology, IEA based on Pecam1 (Rno)
- HTR7: implicated via orthology, IEA based on Htr7 (Rno)
- CSNK1E (casein kinase 1 epsilon): implicated via orthology, IEA based on HRR25 (Sce)
- CSNK1D: implicated via orthology, IEA based on HRR25 (Sce)
- CASP12: marker via orthology, IEA based on Casp12 (Rno)
- STAT1: implicated via orthology, IEA based on Stat1 (Rno)
- MT3: marker via orthology, IEA based on Mt3 (Rno)
- TPTEP2-CSNK1E: implicated via orthology, IEA based on HRR25 (Sce)
- CD40: implicated via orthology, IEA based on Cd40 (Rno)
- ABCC8: implicated via orthology, IEA based on Abcc8 (Rno)
- GJA5: marker via orthology, IEA based on Gja5 (Rno)
- EIF3E: implicated via orthology, IEA based on Eif3e (Rno)
- CASP8: marker via orthology, IEA based on Casp8 (Rno)
- AHR (aryl hydrocarbon receptor): marker via orthology, IEA based on Ahr (Rno)
- FMR1 (fragile X messenger ribonucleoprotein 1): marker via orthology, IEA based on Fmr1 (Rno)
- NEFH: marker, IEP PMID:30677080
- IREB2: marker via orthology, IEA based on Ireb2 (Rno)
- IL1B: marker via orthology, IEA based on Il1b (Rno)
- NFE2L2: marker via orthology, IEA based on Nfe2l2 (Rno)
- PAM (peptidylglycine alpha-amidating monooxygenase): marker via orthology, IEA based on Pam (Rno)
- COMT: marker via orthology, IEA based on Comt (Rno)
- ATP5PD (ATP synthase peripheral stalk subunit d): implicated via orthology, IEA based on Atp5pd (Rno)
- RET: marker via orthology, IEA based on Ret (Rno)
- UCP2: implicated, IMP PMID:12858170
- PDGFB (platelet derived growth factor subunit B): marker via orthology, IEA based on Pdgfb (Rno)
- SLC6A4: marker, IEP PMID:21629258
- MIR144: marker via orthology, IEA based on Mir144 (Rno)
- ADAM15: marker via orthology, IEA based on Adam15 (Rno)
- GSN: marker via orthology, IEA based on Gsn (Rno)
- SLIT2: implicated via orthology, IEA based on Slit2 (Rno)
- TJP1: marker via orthology, IEA based on Tjp1 (Rno)
- NOS2: marker via orthology, IEA based on Nos2 (Rno)
- DROSHA: implicated via orthology, IEA based on drosha (Dme)
- HSPA4: marker via orthology, IEA based on Hspa4 (Rno)
- HK1: marker via orthology, IEA based on Hk1 (Rno)
- PALLD: marker via orthology, IEA based on Palld (Rno)
- PPARGC1A: marker via orthology, IEA based on Ppargc1a (Rno)
- LEP: marker via orthology, IEA based on Lep (Rno)
- HMGB1: implicated via orthology, IEA based on Hmgb1 (Rno)
- GJD2: marker via orthology, IEA based on Gjd2 (Rno)
- TNFRSF1A: marker via orthology, IEA based on Tnfrsf1a (Rno)
- BCAT1: marker via orthology, IEA based on Bcat1 (Rno)
- FN1: marker via orthology, IEA based on Fn1 (Rno)
- HDAC6: implicated via orthology, IEA based on Hdac6 (Rno)
- FOXP1: implicated via orthology, IEA based on Foxp1 (Rno)
- SNCA (synuclein alpha): marker via orthology, IEA based on Snca (Rno)
- CYP4F2: marker via orthology, IEA based on Cyp4f1 (Rno)
- AGTR1: marker via orthology, IEA based on Agtr1a (Rno)
- TH: marker via orthology, IEA based on Th (Rno)
- MBP: implicated via orthology, IEA based on Mbp (Rno)
- HMGCR: implicated via orthology, IEA based on Hmgcr (Rno)
- MMP9 (matrix metallopeptidase 9): implicated via orthology, IEA based on Mmp9 (Rno)

Associated genes: implicated, IAGP (21):
SNORA31, BSCL2, MYRF, KAT5, HNRNPR, PPP1R21, CLCN2, TICAM1, NUP214, ABCB1, CPT2, IRF3, UNC93B1, PDE2A, DBR1, EXOSC5, KARS1, TBK1, EIF2AK1, TRAPPC2L, CLCN3

Disease: brain disease
A central nervous system disease that is located in the brain.
Identifier: DOID:936
Synonyms: brain diseases; brain disorder; brain disorders; central nervous system intracranial disorders; encephalon disease; encephalon diseases
Parent terms: is a central nervous system disease
Child terms with annotated genes: Athabaskan brainstem dysgenesis syndrome (1); diabetic encephalopathy (7); congenital disorder of deglycosylation 2 (1); immunodeficiency 90 (1); neonatal severe encephalopathy with lactic acidosis and brain abnormalities (1); complex cortical dysplasia with other brain malformations (284); infantile cerebral and cerebellar atrophy with postnatal progressive microcephaly (1); amblyopia (5); brain compression (1); alveolar echinococcosis (4); hepatic encephalopathy (23); cerebral degeneration (155); cystic echinococcosis (5); disease of mental health (2538); epilepsy (792); hypothalamic disease (128); encephalomalacia (2); cerebellar disease (299); brain edema (29); movement disease (855); prion disease (20); cerebrovascular disease (827); basal ganglia disease (594); Brain Injuries (57); Pseudo-TORCH Syndrome (1); Leukoencephalopathies (228); Brain Hypoxia (1); Metabolic Brain Diseases (285); Brain Neoplasms (374); Headache Disorders (32); Central Auditory Diseases (14); Chronic Brain Damage (18); intracranial hypertension (5); encephalitis (30); toxocariasis (1)
